PD135095
Homo sapiens, Probes & Drugs

Targets (5):
- BLK (BLK proto-oncogene, Src family tyrosine kinase): covalent
- BMX (BMX non-receptor tyrosine kinase): covalent; biochemical pActivity 6.4
- BTK (Bruton tyrosine kinase): covalent; biochemical pActivity 6.81
- JAK3 (Janus kinase 3): covalent; biochemical pActivity 5.81
- MTOR (mechanistic target of rapamycin kinase): biochemical pActivity 6.29
